# molybdopterin-synthase adenylyltransferase activity

Organism: Rattus norvegicus
Source: Gene Ontology annotations
Aspect: molecular function
Evidence codes: IEA electronic annotation; ISO sequence orthology

Catalysis of the reaction: ATP [molybdopterin-synthase sulfur-carrier protein]-Gly-Gly = diphosphate [molybdopterin-synthase sulfur-carrier protein]-Gly-Gly-AMP.

Genes annotated directly (1):
- Mocs3 (molybdenum cofactor synthesis 3): enables, IEA; ISO

Identifier: GO:0061605
Parent terms: is a adenylyltransferase activity
